# TG(24:0/22:5(7Z,10Z,13Z,16Z,19Z)/22:5(7Z,10Z,13Z,16Z,19Z))

Organism: Homo sapiens
Source: Harmonizome dataset HMDB Metabolites of Enzymes
Set type: metabolite
Association: protein-metabolite associations by manual literature curation
Measurement: association by literature curation

Genes (34):
APOA1, APOA4, APOA5, APOB, APOC3, APOE, CD36, CEL, CES1, CETP, CPT1A, CPT1B, CPT2, DGAT1, DGAT2, LIPA, LIPC, LIPE, LIPF, LIPG, LPL, MGLL, MOGAT1, MOGAT2, MOGAT3,
MTTP, P4HB, PLB1, PNLIP, PNLIPRP1, PNLIPRP2, PNPLA3, PNPLA4, SLC27A1

Link: http://www.hmdb.ca/metabolites/HMDB47674
